# developmental and epileptic encephalopathy 44

Organism: Mus musculus
Source: Alliance of Genome Resources disease annotations
Evidence codes: IEA electronic annotation

A developmental and epileptic encephalopathy characterized by onset in the first year of life of refractory infantile spasms or myoclonus with developmental stagnation and severe neurologic impairment after seizure onset that has material basis in homozygous or compound heterozygous mutation in the UBA5 gene on chromosome 3q22.

Associated genes (1):
- Uba5 (ubiquitin-like modifier activating enzyme 5): implicated via orthology, IEA based on UBA5 (Hsa), Uba5 (Dme)

Identifier: DOID:0080424
Synonyms: DEE44; early infantile epileptic encephalopathy 44; EIEE44
Parent terms: is a early infantile epileptic encephalopathy; is a autosomal recessive disease; is a developmental and epileptic encephalopathy
